# congenital myopathy 1B

Organism: Homo sapiens
Source: Rat Genome Database disease ontology annotations
Evidence codes: EXP inferred from experiment; IAGP association of genotype and phenotype; ISS sequence or structural similarity

A congenital myopathy that is characterized by multiple areas of reduced mitochondrial oxidative activity running along a limited extent of the longitudinal axis of the muscle fiber, so-called 'minicores' and that has material basis in homozygous or compound heterozygous mutation in the RYR1 gene on chromosome 19q13. Multiminocore disease is broadly classified into four groups: classic form, moderate form with hand involvement, antenatal form with arthrogryposis multiplex congenita, and ophthalmoplegic form.

Genes annotated directly (3):
- RYR1 (ryanodine receptor 1): EXP from CTD; IAGP from ClinVar; IAGP from ClinVar PMID:10051009; 56 more | susceptibility, IAGP from OMIM
- SRPK3 (SRSF protein kinase 3): IAGP from ClinVar PMID:25741868
- TTN (titin): IAGP from ClinVar PMID:25741868

Identifier: DOID:0080991
Synonyms: autosomal recessive congenital myopathy 1B; CMYO1B; CMYP1B; CONGENITAL MULTICORE MYOPATHY WITH EXTERNAL OPHTHALMOPLEGIA; minicore disease; minicore myopathy
Parent terms: is a congenital myopathy; is a congenital structural myopathy; is a ophthalmoplegia
